Transcription factor: NAIF1 (nuclear apoptosis inducing factor 1)
Species: Homo sapiens
Database: ChEA3 tissue library, osteoblast
Content: genes co-expressed with the factor in samples of this tissue

Co-expressed genes (300):
CHMP1A, ESS2, RPUSD1, SPATA2L, GCDH, PPP4C, KATNB1, HYAL2, CNP, UNC45A, TUBGCP2, KIFC3, FADD, SCYL1, CIAO3, POLRMT, AAMP, CPTP, RITA1, KTI12, FASTKD4, FARSA, IKBKE, TBL3, MAP3K11,
ORAI1, AEN, ABT1, PPP2R1A, DHX37, ZNF787, SLC39A3, MAEA, PUF60, ADRM1, JMJD4, CORO1B, DHX30, LRWD1, FXR2, PEX16, CD2BP2, DDX54, RBM4, ARMC7, HDAC1, CYB561D2, MBLAC1, PRMT1, GIPC1,
BOP1, SPOUT1, GNB1L, CLUH, NELFA, ALKBH4, KLHL25, PPIF, WDR46, RPUSD2, OAZ1, DNAJA3, CCDC22, NELFB, ARMC6, GRWD1, RBM42, THAP4, TRAF7, DDX28, SCO2, SDHA, TRAF2, NR1H2, PES1,
TMEM203, RRP1, SPINDOC, PIAS4, TRMT61A, TAF6L, DHX16, INTS5, DNAJB12, TBCC, PGAM5, TWF2, IFRD2, HPS6, BTBD6, KCTD17, GPATCH3, NECAP2, MAP2K2, DDX49, TMEM222, THEMIS2, NOC2L, SPHK1, COMMD5,
MRM1, PPP5C, CTU2, UQCRC1, ABHD16B, ATP6V0D1, SLC66A1, IMP4, RBM19, RRP7A, CMTM7, SMG5, RRP9, PRPF6, SGTA, IRAK2, PEX10, RP11-234B24.6, PSMC4, HSPBP1, SLC52A2, SNX17, STUB1, AGPAT2, PMPCA,
PEX14, CSK, SNAP47, TMEM177, TIMM29, GPS1, CLPB, SLC43A3, GTPBP6, MED16, IP6K1, TFIP11, UBE2M, RANGAP1, GPANK1, SHPK, USF1, EIF5A, RP11-599B13.6, IRF2BP1, WDR24, NOB1, PTGES2, ADCK5, CCDC71,
NLE1, FPGS, YJU2, MPG, PYCR3, KLF16, TARBP2, MON1A, SMPD2, GUCD1, APEH, DDX23, EIF4A3, RAB5C, LYPLA2, FLAD1, FAM32A, ACD, VPS37B, THOP1, UROD, DBNL, TMEM51, TMEM101, CANT1,
TRIM11, DMAC2, ST14, TUFM, XAB2, PRPF31, KEAP1, BANP, FBXW9, ATAD3A, DEDD2, CCDC86, NOC4L, ARSI, ARPIN-AP3S2, EIF4A1, U2AF2, CAMK1G, GPN2, OGFR, MFSD2A, MRPL4, RNF31, NIBAN2, TRIM21,
POU2F2, GTF2F1, PPP1CA, GRK6, CCND3, LMAN2, RNF40, BTBD10P1, GMPPB, ALG1, PPIB, THEM6, RIOX1, TMEM132A, WDR18, TELO2, GMEB2, POLDIP2, ALAS1, STIP1, GFUS, BORCS8-MEF2B, HMGA1, SLC39A1, BRAT1,
BAP1, CXCL10, LRRC47, CLP1, MTG2, TTI2, TTLL12, MEPCE, ART5, PHF23, DDX56, ITPRIPL1, CMPK2, TIMM22, MCAT, DPP3, FCMR, PTDSS1, WIPI2, SENP3, E2F4, MYBBP1A, VGF, CRCP, MCRS1,
TMEM201, TCF25, ADPRS, IL4I1, APH1A, DDX39A, HGS, HOMER3, RANBP3, ST3GAL4, TRMT1, SDC1, SYMPK, PLEK2, IRF9, PSMD3, SLC35B2, CDK4, CPNE1, SHKBP1, ADAT3, DRG2, SNRNP40, MYG1, PRPF19,
CDPF1, CCDC137, ALG3, FBXW5, NRROS, PIK3CD, ALDH16A1, YDJC, PHC2, ZNF672, ARHGEF18, RPL35P1, PSME2P2, DHRSX, HPDL, PIM3, TRIM28, TIMM50, SAP30BP, PTDSS2, PSMD8, CDC34, RAB35, ELAC2, GRHPR
